Organism: Homo sapiens
Source: DisGeNET, all sources
Class: Disease or Syndrome

Score 0.1 to 0.3 (8):
- KCNMA1 (potassium calcium-activated channel subfamily M alpha 1)
- MEN1 (menin 1)
- AIP (AHR interacting HSP90 co-chaperone)
- CCDC174 (coiled-coil domain containing 174)
- TRPV4 (transient receptor potential cation channel subfamily V member 4)
- CDH23 (cadherin related 23)
- IRF2BPL (interferon regulatory factor 2 binding protein like)
- KCNMA1-AS1 (KCNMA1 antisense RNA 1)

Disease: Abducens Nerve Palsy
UMLS: C4551519
